Compound: estradiol
Species: Homo sapiens
Database: DSigDB
Evidence: PubChem bioassay activity

Targets (9):
- NR3C1 (nuclear receptor subfamily 3 group C member 1): Potency 2.1827 uM; Potency 4.2527 uM; Potency 7.0795 uM
- STK33 (serine/threonine kinase 33)
- ESR1 (estrogen receptor 1): Ratio Potency (uM) 0.000514717 uM; Potency 0.0008 uM; Ratio Potency (uM) 0.001 uM; Potency 61.0063 uM
- PPARG (peroxisome proliferator activated receptor gamma): Potency 39.8107 uM
- EHMT2 (euchromatic histone lysine methyltransferase 2): Potency 19.9526 uM
- AR (androgen receptor): Ratio Potency (uM) 0.0600704 uM; Potency 1.23 uM; Potency 1.3685 uM; Potency 1.5324 uM
- NR1H4 (nuclear receptor subfamily 1 group H member 4)
- TDP1 (tyrosyl-DNA phosphodiesterase 1): Potency 16.7889 uM; Potency 23.1093 uM
- CYP19A1 (cytochrome P450 family 19 subfamily A member 1)
